# PMC8299526-fonc-11-685881.nxml--MNNG HOS TBX5

Organism: Homo sapiens
Source: Enrichr library Rummagene transcription factors
Set type: gene sets mined from supplementary tables of open-access papers
Resource: https://rummagene.com/

Genes (27):
AMT, ANKIB1, CHML, CPEB4, FAM209A, FAM209B, FBLN5, FBXO11, FOS, FOSB, GADD45A, GIN1, GRK4, HLTF, KRTAP4-11, LYST, NALF1, RASD1, RASSF8, RNF103, SLFN11, SLFN13, STAU2, TMTC3, TOPORS,
TP53INP1, ZNF641

Study: PMC8299526
